PMC5711888 F2
Homo sapiens, Enrichr library PFOCR Pathways 2023

Study: PMC5711888
Set type: genes read from a pathway figure of a published paper
Resource: https://pfocr.wikipathways.org/

Genes (44):
ADAM10 ADAM17 APC AXIN1 AXIN2 AXL BMP10 CDC42 CLK4 DAAM1 ENG FGFR2 FYN FZD6 HEY1 JAG1 KLF2 LEF1 MTOR NF1 NOTCH1 NOTCH4 NRARP PDGFB PECAM1
PIEZO1 PIGF PTEN RYK SFRP1 SMAD4 SMAD6 SPRED1 SRC TGFBI TRAF6 TRPV4 TSC1 TSC2 VEGFA VEGFC VEGFD WNT11 WNT7A
